# Neoplasm of the eye

Organism: Homo sapiens
Source: Human Phenotype Ontology gene annotations

A tumor (abnormal growth of tissue) of the eye.

Genes with this phenotype in their diseases (8):
- DDB2 (damage specific DNA binding protein 2): Xeroderma pigmentosum (ORPHA:910, occasional)
- ERCC2 (ERCC excision repair 2, TFIIH core complex helicase subunit): Xeroderma pigmentosum (ORPHA:910, occasional)
- ERCC3 (ERCC excision repair 3, TFIIH core complex helicase subunit): Xeroderma pigmentosum (ORPHA:910, occasional)
- ERCC4 (ERCC excision repair 4, endonuclease catalytic subunit): Xeroderma pigmentosum (ORPHA:910, occasional)
- ERCC5 (ERCC excision repair 5, endonuclease): Xeroderma pigmentosum (ORPHA:910, occasional)
- NDP (norrin cystine knot growth factor NDP): Norrie disease (ORPHA:649, very frequent)
- XPA (XPA, DNA damage recognition and repair factor): Xeroderma pigmentosum (ORPHA:910, occasional)
- XPC (XPC complex subunit, DNA damage recognition and repair factor): Xeroderma pigmentosum (ORPHA:910, occasional)

Further genes annotated to more specific terms (33):
SDHAF2 NF1 MAX SLC25A11 BAP1 KRT1 CCND1 NF2 TP53 STK11 SDHA TMEM127 RET CHEK2 MDH2 RB1 IFNG PTEN SDHD AKT1 MBD4 SDHB KRT10 MSH6 FH
TSC2 BRAF SPRED1 DLST KIF1B VHL SDHC TSC1

Identifier: HP:0100012
Synonyms: Eye tumor; Eye tumour
Parent terms: is a Neoplasm by anatomical site; is a Abnormal eye morphology
Child terms with annotated genes: Uveal melanoma (4); Hamartoma of the eye (26); Retinal neoplasm (3)
